# corticobasal

Organism: Homo sapiens
Source: Harmonizome dataset GeneRIF Biological Term Annotations
Set type: biological term
Association: gene-biological term associations from literature-supported statements describing functions of genes
Measurement: association by literature curation

Genes (7):
APP FUS GRN MAPT PCDH17 TARDBP VEGFA
